Organism: Rattus norvegicus
Source: SMPDB, Enrichment Map gene sets
Note: members projected from human orthologs

Genes (12):
- Arhgdib (Rho GDP dissociation inhibitor beta)
- Cycs (cytochrome c, somatic)
- Casp1 (caspase 1)
- Casp8 (caspase 8)
- Casp9 (caspase 9)
- Arhgap32 (Rho GTPase activating protein 32)
- Parp1 (poly (ADP-ribose) polymerase 1)
- Casp3 (caspase 3)
- Prf1 (perforin 1)
- Apaf1 (apoptotic peptidase activating factor 1)
- Arhgap5 (Rho GTPase activating protein 5)
- Jun (Jun proto-oncogene, AP-1 transcription factor subunit)

Pathway: D4-GDI Signaling Pathway
Identifier: SMP0066935
